Relations of Homo sapiens OR7A17 in curated interaction databases, through Pathway Commons

OR7A17 interacts with ACTB (BioGRID) [PMID 33961781]; ACTC1 (BioGRID) [PMID 33961781]; CYSRT1 (IntAct/BioGRID) [PMID 32296183]; KRTAP11-1 (IntAct/BioGRID) [PMID 32296183].